Gene list: 16254190-Table1
Species: Homo sapiens
Database: Harmonizome dataset GeneSigDB Published Gene Signatures
Study: PMID:16254190
Link: http://genesigdb.org/genesigdb/signaturedetail.jsp?signatureId=16254190-Table1
Set type: PubMedID
Association: gene-PubMedID associations by PubMedID of publication reporting gene signature
Measurement: association by data aggregation

Genes (50):
- ADORA2B (adenosine A2b receptor)
- ARL2 (ARF like GTPase 2)
- BARX1 (BARX homeobox 1)
- BMP6 (bone morphogenetic protein 6)
- BUB1 (BUB1 mitotic checkpoint serine/threonine kinase)
- CBX1 (chromobox 1)
- CBX2 (chromobox 2)
- CCND1 (cyclin D1)
- CELSR2 (cadherin EGF LAG seven-pass G-type receptor 2)
- CITED1 (Cbp/p300 interacting transactivator with ED-rich tail 1)
- CKS2 (CDC28 protein kinase regulatory subunit 2)
- DFFA (DNA fragmentation factor subunit alpha)
- E4F1 (E4F transcription factor 1)
- ELF5 (E74 like ETS transcription factor 5)
- ETS1 (ETS proto-oncogene 1, transcription factor)
- FOXA1 (forkhead box A1)
- FZD7 (frizzled class receptor 7)
- GMNN (geminin DNA replication inhibitor)
- GTSE1 (G2 and S-phase expressed 1)
- HTR1B (5-hydroxytryptamine receptor 1B)
- IGFBP4 (insulin like growth factor binding protein 4)
- ING4 (inhibitor of growth family member 4)
- INVS (inversin)
- JUNB (JunB proto-oncogene, AP-1 transcription factor subunit)
- LGR5 (leucine rich repeat containing G protein-coupled receptor 5)
- LYL1 (LYL1 basic helix-loop-helix family member)
- MAD2L1 (mitotic arrest deficient 2 like 1)
- MAPK12 (mitogen-activated protein kinase 12)
- MAZ (MYC associated zinc finger protein)
- MXD1 (MAX dimerization protein 1)
- MYC (MYC proto-oncogene, bHLH transcription factor)
- NCOA1 (nuclear receptor coactivator 1)
- NCOA2 (nuclear receptor coactivator 2)
- NDRG1 (N-myc downstream regulated 1)
- NOP9 (NOP9 nucleolar protein)
- PER1 (period circadian regulator 1)
- PER2 (period circadian regulator 2)
- PIK3R2 (phosphoinositide-3-kinase regulatory subunit 2)
- PRKCZ (protein kinase C zeta)
- RAD51B (RAD51 paralog B)
- RASD1 (ras related dexamethasone induced 1)
- RRAD (RRAD, Ras related glycolysis inhibitor and calcium channel regulator)
- SMYD1 (SET and MYND domain containing 1)
- SOX5 (SRY-box transcription factor 5)
- SOX6 (SRY-box transcription factor 6)
- TNFRSF10B (TNF receptor superfamily member 10b)
- TP53 (tumor protein p53)
- WNT10A (Wnt family member 10A)
- WNT4 (Wnt family member 4)
- XRCC5 (X-ray repair cross complementing 5)
